Organism: Mus musculus
Source: miEAA, miRWalk GO mature

microRNAs (26):
- mmu-mir-132
- mmu-miR-15a-5p
- mmu-miR-30e-5p
- mmu-miR-301b-3p
- mmu-miR-9-5p
- mmu-miR-709
- mmu-miR-340-5p
- mmu-miR-132-3p
- mmu-miR-34b-5p
- mmu-miR-24-3p
- mmu-miR-26a-5p
- mmu-miR-19b-3p
- mmu-miR-223-3p
- mmu-miR-362-5p
- mmu-miR-7b-5p
- mmu-miR-541-5p
- mmu-miR-200b-3p
- mmu-miR-425-5p
- mmu-miR-214-3p
- mmu-miR-758-3p
- mmu-miR-149-5p
- mmu-miR-181a-5p
- mmu-miR-17-5p
- mmu-miR-137-3p
- mmu-miR-136-5p
- mmu-miR-324-3p

microRNA set: GO0016571 histone methylation
